Organism: Homo sapiens
Source: Harmonizome dataset Reactome Pathways
Set type: pathway
Association: protein-pathway associations from curated pathways
Measurement: association by literature curation

Genes (13):
AGER, APP, DHX36, DHX9, HMGB1, IRF7, MYD88, NFKB1, NFKB2, RELA, S100A12, S100B, SAA1

Gene list: DEx/H-box helicases activate type I IFN and inflammatory cytokines production
Link: http://www.reactome.org/PathwayBrowser/#/R-HSA-3134963
